Organism: Xenopus laevis
Source: Gene Ontology annotations
Aspect: cellular component
Evidence codes: IEA electronic annotation

Genes annotated directly (1):
- vps16.S (VPS16, CORVET/HOPS core subunit S homeolog): part of, IEA

Further genes annotated to more specific terms (31):
cog1.S, cog5.L, cog6.L, cog6.S, cog7.L, cog7.S, cog8.L, exoc2.L, exoc3.L, exoc3l1.L, exoc3l2.S, exoc4.L, exoc6.L, exoc6b.S, exoc7.L, exoc8.S, rint1.L, trappc1.L, trappc1.S, trappc10.L, trappc10.S, trappc3.S, trappc3l.L, trappc4.S, trappc5.L,
vps41.S, vps51.L, vps51.S, vps53.L, vps53.S, vps54.L

GO term: vesicle tethering complex
Any protein complex that plays a role in vesicle tethering.
Identifier: GO:0099023
Parent terms: is a protein-containing complex
Child terms with annotated genes: exocyst (9); GARP complex (5); COG complex (7); TRAPP complex (8); HOPS complex (2); CORVET complex (1); Dsl1/NZR complex (1)
